clathrin-uncoating ATPase activity
Rattus norvegicus, Gene Ontology annotations

Catalysis of the reaction: ATP + H2O = ADP + phosphate. Catalysis of the removal of clathrin from vesicle membranes, coupled to the hydrolysis of ATP.

Identifier: GO:1990833
Parent terms: is a ATP-dependent activity
Aspect: molecular function
Evidence codes: IDA direct assay

Genes annotated directly (1):
- Hspa8 (heat shock protein family A (Hsp70) member 8): enables, IDA PMID:8363588
